Gene set: PMC5189935-pmed.1002201.s013.xlsx-HR-HER2- Amplification-9Q34 3 ERBB2
Species: Homo sapiens
Database: Enrichr library Rummagene kinases
Study: PMC5189935
Set type: gene sets mined from supplementary tables of open-access papers
Resource: https://rummagene.com/

Genes (56):
ENTPD2, RNF208, SAPCD2, NRARP, ANAPC2, C8G, EDF1, DPH7, TMEM141, ENTPD8, EGFL7, ARRDC1, NPDC1, MRPL41, STPG3, TUBB4B, PAXX, DIPK1B, SLC34A3, NOXA1, MAN1B1, RNF224, LCN10, LCN15, AGPAT2,
NDOR1, TPRN, MAMDC4, TMEM203, GRIN1, NSMF, AJM1, LCN8, TRAF2, TOR4A, PNPLA7, EHMT1, UAP1L1, ABCA2, CCDC183, PHPT1, LCN6, CYSRT1, NOTCH1, RABL6, ZMYND19, FUT7, CLIC3, SSNA1, LCN12,
NELFB, FBXW5, LRRC26, DPP7, CACNA1B, PTGDS
